Set: edn1
Species: Homo sapiens
Database: Harmonizome dataset GeneRIF Biological Term Annotations
Description: endothelin 1. The protein encoded by this gene is proteolytically processed to release a secreted peptide termed endothelin 1. This peptide is a potent vasoconstrictor and is produced by vascular endothelial cells. Endothelin 1 also can affect the central nervous system. Two transcript variants encoding different isoforms have been found for this gene. [provided by RefSeq, Nov 2009] (NCBI Entrez Gene Database, 1906)
Set type: biological term
Association: gene-biological term associations from literature-supported statements describing functions of genes
Measurement: association by literature curation

Genes (8):
ACE, ECE1, EDN1, EDN2, EDN3, FOXO1, NKX2-3, NOS3
